C1QC (Homo sapiens): relations recorded in curated interaction databases

C1QC interacts with AGPAT1 (BioGRID/HPRD) [PMID 15174051, 33961781]; APOA1 (IntAct/BioGRID/HPRD) [PMID 15174051]; APOC1 (HPRD) [PMID 15174051]; APOC3 (HPRD) [PMID 15174051]; BANP (BioGRID) [PMID 33961781]; C1QA (BIND/IntAct/HPRD) [PMID 12960167, 15174051, 21054788]; C1QB (BIND/IntAct) [PMID 12960167, 21054788]; C1QL1 (BioGRID) [PMID 33961781]; CCNB1 (BioGRID) [PMID 33961781]; CCR1 (BioGRID) [PMID 33961781]; CLU (HPRD) [PMID 15174051]; CNMD (HPRD) [PMID 15174051]; COL14A1 (BioGRID) [PMID 33961781]; COL18A1 (BioGRID) [PMID 33961781]; COL2A1 (BioGRID) [PMID 33961781]; COL4A2 (BioGRID) [PMID 33961781]; COL5A1 (BioGRID) [PMID 33961781]; COL6A1 (BioGRID) [PMID 33961781]; COL6A2 (BioGRID) [PMID 33961781]; CP (HPRD) [PMID 15174051]; CTSL (HPRD) [PMID 15174051]; DDI2 (BioGRID) [PMID 33961781]; DNTT (HPRD) [PMID 15174051]; F13B (IntAct) [PMID 31159152]; FAM83C (HPRD) [PMID 15174051].
C1QC interacts with FGA (HPRD) [PMID 15174051]; FKBP2 (HPRD) [PMID 15353007]; FN1 (BioGRID/HPRD) [PMID 15174051, 23750785]; HSPA5 (BioGRID) [PMID 33961781]; HYOU1 (BioGRID) [PMID 33961781]; IGKC (HPRD) [PMID 15174051]; KRT1 (HPRD) [PMID 15174051]; KRT16 (HPRD) [PMID 15174051]; KRT9 (HPRD) [PMID 15174051]; LRP1 (IntAct) [PMID 21054788]; MACF1 (HPRD) [PMID 15174051]; MBNL1 (BioGRID) [PMID 33961781]; MOCOS (HPRD) [PMID 15174051]; NLRP1 (HPRD) [PMID 15174051]; PDE4B (HPRD) [PMID 15174051]; PDP1 (BioGRID) [PMID 33961781]; PINK1 (BioGRID) [PMID 33961781]; POLR3G (HPRD) [PMID 15174051]; PPP1CA (IntAct) [PMID 25593058]; PTPN5 (HPRD) [PMID 15174051]; PTS (IntAct) [PMID 31515488]; PTX3 (HPRD) [PMID 12645945]; QDPR (HPRD) [PMID 15174051]; RABEPK (HPRD) [PMID 15174051]; RHBDD1 (BioGRID) [PMID 33961781].
C1QC interacts with SAFB2 (HPRD) [PMID 15174051]; SERPINH1 (BioGRID) [PMID 33961781]; SERTAD3 (HPRD) [PMID 15174051]; SETX (HPRD) [PMID 15174051]; TFAP2A (IntAct) [PMID 24835590]; TNS3 (HPRD) [PMID 15174051]; TREH (HPRD) [PMID 15174051]; TRIM33 (BioGRID) [PMID 36261009]; TTR (HPRD) [PMID 15174051]; TXNDC2 (HPRD) [PMID 15174051]; UBQLN2 (IntAct/BioGRID) [PMID 32296183]; USP30 (BioGRID) [PMID 33961781]; ZBTB33 (HPRD) [PMID 15174051]; ZNF534 (IntAct/BioGRID) [PMID 32296183].
C1QC is in a complex with C1QA (IntAct/CORUM) [PMID 938474, 14681455, 18250442, 20548024, 22536204, 26489954 and 4 more]; C1QB (IntAct/CORUM) [PMID 938474, 14681455, 18250442, 20548024, 22536204, 26489954 and 4 more].